GO term: tRNA (guanosine(34)-2'-O-ribose)-methyltransferase activity
Species: Xenopus tropicalis
Database: Gene Ontology annotations
Description: Catalysis of the reaction: guanosine(34) in tRNA + S-adenosyl-L-methionine = 2'-O-methylguanosine(34) in tRNA + H+ + S-adenosyl-L-homocysteine.
Identifier: GO:0106340
Synonyms: tRNA (guanosine(34)-2'-O)-methyltransferase activity
Parent terms: is a tRNA (guanine) methyltransferase activity
Aspect: molecular function
Evidence codes: IBA biological aspect of ancestor

Genes annotated directly (1):
- ftsj1 (FtsJ RNA methyltransferase homolog 1): enables, IBA
